Gene set: Myocardial Hypoxia
Species: Homo sapiens
Database: Harmonizome dataset DisGeNET Gene-Disease Associations
Link: https://www.disgenet.org/browser/0/1/0/C0920715
Set type: disease
Association: gene-disease associations curated from genetic association studies
Measurement: genetic association by data aggregation from genome-wide association and other genetic association studies

Genes (12):
- FSD1L (fibronectin type III and SPRY domain containing 1 like)
- FSD1 (fibronectin type III and SPRY domain containing 1)
- PGF (placental growth factor)
- SF3B1 (splicing factor 3b subunit 1)
- KHK (ketohexokinase)
- NPPB (natriuretic peptide B)
- HIF1A (hypoxia inducible factor 1 subunit alpha)
- VEGFA (vascular endothelial growth factor A)
- PINK1 (PTEN induced kinase 1)
- SELENBP1 (selenium binding protein 1)
- CA9 (carbonic anhydrase 9)
- SIRT1 (sirtuin 1)
